PMC9958713-pharmaceuticals-16-00326.nxml--ATM-Loaded SLNs Formulation ATM
Homo sapiens, Enrichr library Rummagene kinases

Study: PMC9958713
Set type: gene sets mined from supplementary tables of open-access papers
Resource: https://rummagene.com/

Genes (10):
ATP5PF, F10, F11, F12, F2, F3, F5, F7, F8, F9
